Gene list: Rare Diseases
Species: Homo sapiens
Database: Enrichr library DisGeNET
Set type: genes associated with a disease
Resource: https://www.disgenet.org

Genes (20):
POMC, TTC7A, NBAS, KIT, KRT10, PHOX2B, CD207, KRT1, PDGFRA, CD1A, ABCC6, CPS1, FGF23, VPS45, DNMT3B, SRD5A3, FGFR1, HGD, ARG1, AGXT
